PMC156764__F1
Homo sapiens, Harmonizome dataset PFOCR Pathway Figure Associations 2024

NEW EMBO MEMBER'S REVIEW (Pathway Figure Optical Character Recognition, )

Study: PMC156764
Link: https://pfocr.wikipathways.org/figures/PMC156764__F1.html
Set type: pathway
Association: protein-pathway associations extracted from figures in published literature
Measurement: association by literature curation

Genes (7):
TNF TRAF6 TRADD FADD CCND1 MYD88 RELA
